# lymphocyte aggregation

Organism: Canis lupus familiaris
Source: Gene Ontology annotations
Aspect: biological process
Evidence codes: IEA electronic annotation

The adhesion of one lymphocyte to one or more other lymphocytes via adhesion molecules.

Genes annotated directly (2):
- RAC2 (Rac family small GTPase 2): involved in, IEA
- STK10 (serine/threonine kinase 10): involved in, IEA

Identifier: GO:0071593
Parent terms: is a leukocyte aggregation
